negative regulation of cell adhesion
Xenopus tropicalis, Gene Ontology annotations

Any process that stops, prevents, or reduces the frequency, rate or extent of cell adhesion.

Identifier: GO:0007162
Synonyms: down regulation of cell adhesion; down-regulation of cell adhesion; downregulation of cell adhesion
Parent terms: is a regulation of cell adhesion; is a negative regulation of cellular process
Regulates: negatively regulates cell adhesion
Child terms with annotated genes: negative regulation of cell-substrate adhesion (3); negative regulation of cell-cell adhesion (23); negative regulation of cell adhesion mediated by integrin (1)
Aspect: biological process
Evidence codes: IBA biological aspect of ancestor; IEA electronic annotation

Genes annotated directly (2):
- dusp22a (dual specificity protein phosphatase 22-A): acts upstream of or within, IEA
- dusp22 (dual specificity phosphatase 22): acts upstream of or within, IEA

Genes annotated directly: involved in, IBA (6):
- kng1 (kininogen 1)
- plxnb1 (plexin B1)
- plxnb2 (plexin B2)
- plxnb3 (plexin B3)
- plxnc1 (plexin C1)
- plxnd1 (plexin D1)

Further genes annotated to more specific terms (25):
- tnfaip8l2 (TNF alpha induced protein 8 like 2)
- akna (AT-hook transcription factor)
- lgals9c (lectin, galactoside-binding, soluble, 9C)
- tnfrsf14 (TNF receptor superfamily member 14)
- ptpn22 (protein tyrosine phosphatase non-receptor type 22)
- cblb (Cbl proto-oncogene B, E3 ubiquitin protein ligase)
- cd80 (CD80 molecule)
- LOC100489320
- lgals9b (galectin 9B)
- nexmif (neurite extension and migration facto)
- vsir (V-set immunoregulatory receptor)
- tnfrsf21 (tumor necrosis factor receptor superfamily member 21)
- pdcd1lg2 (programmed cell death 1 ligand 2)
- ap1ar (adaptor related protein complex 1 associated regulatory protein)
- LOC105945375
- LOC100496873 (uncharacterized LOC100496873)
- itgb1bp1 (integrin subunit beta 1 binding protein 1)
- znf703 (zinc finger protein 703)
- cd86 (T-lymphocyte activation antigen CD86)
- hhla2 (HHLA2 member of B7 family)
- podxl (podocalyxin like)
- tmx1 (thioredoxin-related transmembrane protein 1)
- lgals9 (galectin 9)
- pag1 (phosphoprotein membrane anchor with glycosphingolipid microdomains 1)
- LOC101731191
